Organism: Canis lupus familiaris
Source: Gene Ontology annotations
Aspect: biological process
Evidence codes: IBA biological aspect of ancestor; IEA electronic annotation

Genes annotated directly: involved in, IEA (24):
LOC100683471 LOC119866314 A0A8I3NVZ4 LOC119866316 SLC7A10 SLC7A4 A0A8I3S0H9 SLC36A1 SLC7A14 SLC32A1 LOC119866415 LOC486765 LOC100687078 SLC38A10 SLC38A5 SLC7A7 SLC36A2 LOC100686261 SLC6A11 SLC7A11 A0A8I3P4N5 LOC119866315 SLC6A1 LOC100686518

Genes annotated directly: involved in, IBA; IEA (16):
SLC38A11 SLC38A2 SLC38A9 LOC482987 SLC38A3 SLC7A9 SLC38A6 SLC7A6 SLC7A5 SLC38A8 SLC7A8 A0A8I3P3R2 SLC38A4 SLC38A1 SLC36A4 SLC38A7

Further genes annotated to more specific terms (51):
A0A8I3NC10, ACE2, CLN3, LRRC8A, LRRC8D, LRRC8E, MFSD12, SFXN1, SFXN2, SFXN3, SLC15A4, SLC16A2, SLC17A6, SLC17A7, SLC17A8, SLC1A1, SLC1A2, SLC1A3, SLC1A4, SLC1A5, SLC1A6, SLC1A7, SLC22A2, SLC25A12, SLC25A13,
SLC25A15, SLC25A18, SLC25A2, SLC25A22, SLC25A26, SLC25A29, SLC25A38, SLC3A1, SLC3A2, SLC43A1, SLC43A2, SLC47A1, SLC66A1, SLC6A14, SLC6A19, SLC6A20, SLC6A5, SLC6A6, SLC6A7, SLC6A9, SLC7A1, SLC7A2, TSPO2, TTYH2, TTYH3,
UCP2

GO term: amino acid transmembrane transport
The process in which an amino acid is transported across a membrane.
Identifier: GO:0003333
Synonyms: amino acid membrane transport
Parent terms: is a amino acid transport; is a transmembrane transport
Child terms with annotated genes: aspartate transmembrane transport (17); amino acid transmembrane export from vacuole (1); vacuolar amino acid transmembrane transport (1); proline transmembrane transport (7); D-alanine transmembrane transport (1); D-serine transmembrane transport (1); amino acid import across plasma membrane (28); serine import into mitochondrion (3); L-alpha-amino acid transmembrane transport (60); glycine import into mitochondrion (1); basic amino acid transmembrane transport (14)
